Organism: Escherichia coli K-12
Source: Gene Ontology annotations
Aspect: biological process
Evidence codes: IEA electronic annotation; IMP mutant phenotype

Genes annotated directly (2):
- rihA (pyrimidine-specific ribonucleoside hydrolase RihA): acts upstream of or within, IMP PMID:11027694
- rihB (pyrimidine-specific ribonucleoside hydrolase RihB): acts upstream of or within, IMP PMID:11027694 | involved in, IEA

Further genes annotated to more specific terms (2):
rihC, udp

GO term: pyrimidine ribonucleoside catabolic process
The chemical reactions and pathways resulting in the breakdown of any ribonucleoside, a nucleoside in which a pyrimidine base is linked to a ribose (beta-D-ribofuranose) molecule.
Identifier: GO:0046133
Synonyms: pyrimidine ribonucleoside breakdown; pyrimidine ribonucleoside catabolism; pyrimidine ribonucleoside degradation
Parent terms: is a ribonucleoside catabolic process; is a pyrimidine ribonucleoside metabolic process; is a pyrimidine nucleoside catabolic process
Child terms with annotated genes: uridine catabolic process (4)
